disc
Homo sapiens, Harmonizome dataset TISSUES Text-mining Tissue Protein Expression Evidence Scores

The central part of the flower head of a typical composite made up of closely packed tubular flowers. (BRENDA Tissue and Enzyme Source Ontology, BTO_0000351)

Set type: tissue
Association: protein-tissue associations from automated text-mining of biomedical literature
Measurement: association by text-mining

Genes (40):
- IVD (isovaleryl-CoA dehydrogenase)
- HGD (homogentisate 1,2-dioxygenase)
- GDF6 (growth differentiation factor 6)
- FGF18 (fibroblast growth factor 18)
- CHRNA7 (cholinergic receptor nicotinic alpha 7 subunit)
- PLA2G5 (phospholipase A2 group V)
- GRM3 (glutamate metabotropic receptor 3)
- ASIC3 (acid sensing ion channel subunit 3)
- PTOV1 (PTOV1 extended AT-hook containing adaptor protein)
- SETD2 (SET domain containing 2, histone lysine methyltransferase)
- SIX4 (SIX homeobox 4)
- PIN1 (peptidylprolyl cis/trans isomerase, NIMA-interacting 1)
- SETD1A (SET domain containing 1A, histone lysine methyltransferase)
- PPP3CC (protein phosphatase 3 catalytic subunit gamma)
- RGS4 (regulator of G protein signaling 4)
- CHI3L1 (chitinase 3 like 1)
- ADAMTS5 (ADAM metallopeptidase with thrombospondin type 1 motif 5)
- HTRA1 (HtrA serine peptidase 1)
- IL1RN (interleukin 1 receptor antagonist)
- MIXL1 (Mix paired-like homeobox)
- RHO (rhodopsin)
- ELP1 (elongator acetyltransferase complex subunit 1)
- CHRFAM7A (CHRNA7 (exons 5-10) and FAM7A (exons A-E) fusion)
- FGFR3 (fibroblast growth factor receptor 3)
- LGALS7 (galectin 7)
- CTSG (cathepsin G)
- TBX1 (T-box transcription factor 1)
- GAP43 (growth associated protein 43)
- GLB1 (galactosidase beta 1)
- SERPINF2 (serpin family F member 2)
- CD68 (CD68 molecule)
- LGALS3 (galectin 3)
- VWF (von Willebrand factor)
- COMT (catechol-O-methyltransferase)
- EIF2AK3 (eukaryotic translation initiation factor 2 alpha kinase 3)
- TOP1 (DNA topoisomerase I)
- MMP13 (matrix metallopeptidase 13)
- NGFR (nerve growth factor receptor)
- NGF (nerve growth factor)
- MNX1 (motor neuron and pancreas homeobox 1)
